Organism: Drosophila melanogaster
Source: Gene Ontology annotations
Aspect: biological process
Evidence codes: IBA biological aspect of ancestor; IDA direct assay; IEA electronic annotation; IMP mutant phenotype; ISM sequence model; ISS sequence or structural similarity; NAS non-traceable author statement; TAS traceable author statement

Genes annotated directly (41):
- 14-3-3zeta (14-3-3zeta): involved in, IDA PMID:16943323; IMP PMID:16943323
- boca (boca): involved in, IMP PMID:12581524; IEA
- CCT1 (Chaperonin containing TCP1 subunit 1): involved in, NAS PMID:20122915; IEA; IBA
- CCT2 (Chaperonin containing TCP1 subunit 2): involved in, NAS PMID:20122915; IEA; IBA
- CCT3 (Chaperonin containing TCP1 subunit 3): involved in, NAS PMID:20122915; IEA; IBA; ISS PMID:8666276
- CCT4 (Chaperonin containing TCP1 subunit 4): involved in, NAS PMID:20122915; IEA; IBA
- CCT5 (Chaperonin containing TCP1 subunit 5): involved in, NAS PMID:20122915; IEA; IBA
- CCT6 (Chaperonin containing TCP1 subunit 6): involved in, NAS PMID:20122915; IEA; IBA
- CCT7 (Chaperonin containing TCP1 subunit 7): involved in, NAS PMID:20122915; IEA; IBA
- CCT8 (Chaperonin containing TCP1 subunit 8): involved in, NAS PMID:20122915; IEA; IBA
- CG13133 (uncharacterized protein): involved in, ISM PMID:19715580
- CG4511 (uncharacterized protein): involved in, NAS PMID:39480878
- CG7650 (uncharacterized protein): involved in, NAS PMID:39480878
- CNPYb (Canopy b): involved in, IMP PMID:28275054
- Csp (Cysteine string protein): involved in, NAS PMID:10218158
- DnaJ-1 (DnaJ-like-1): involved in, IEA; IBA; ISS PMID:16934481
- Gp93 (Glycoprotein 93): involved in, IEA; ISS; IBA
- Hsc70-4 (Heat shock protein 70 cognate 4): involved in, IDA PMID:26590345
- Hsp70Aa (Heat shock protein 70 Aa): involved in, IDA PMID:18344983
- Hsp70Ab (Heat shock protein 70 Ab): involved in, IDA PMID:18344983
- Hsp70Ba (Heat shock protein 70 Ba): involved in, IDA PMID:18344983
- Hsp70Bb (Heat shock protein 70 Bb): involved in, IDA PMID:18344983
- Hsp70Bbb (Heat shock protein 70 Bbb): involved in, IDA PMID:18344983
- Hsp70Bc (Heat shock protein 70 Bc): involved in, IDA PMID:18344983
- Hsp83 (Heat shock protein 83): involved in, TAS PMID:10716925; IDA PMID:18344983; IEA; ISS; 1 more
- mgr (merry-go-round): involved in, NAS PMID:27025979; IEA; IBA
- mrj (mrj): involved in, ISS; IBA; ISS PMID:16934481
- Nmnat (Nicotinamide mononucleotide adenylyltransferase): involved in, IDA PMID:18344983
- Nrd1 (Nardilysin): involved in, IDA PMID:28017472
- Pfdn1 (Prefoldin 1): involved in, NAS PMID:27025979; IEA; IBA
- Pfdn2 (Prefoldin 2): involved in, NAS PMID:27025979; IEA; IBA
- Pfdn4 (Prefoldin 4): involved in, NAS PMID:27025979; IEA; IBA
- Pfdn5 (Prefoldin 5): involved in, NAS PMID:27025979; IEA; ISS
- Pfdn6 (Prefoldin 6): involved in, NAS PMID:27025979; IEA; IBA
- RIC-3 (RIC3 acetylcholine receptor chaperone): involved in, IDA (has input acetylcholine-gated channel complex) PMID:18208544
- Sgt (small glutamine-rich tetratricopeptide containing protein): involved in, IDA PMID:26590345
- Trap1 (Trap1): involved in, IEA; ISS; IBA
- TrxT (Thioredoxin T): involved in, IDA PMID:17301052
- UK114 (UK114): involved in, IDA PMID:15250825
- unc-45 (uncoordinated 45): involved in, IDA PMID:20403336; IBA
- viaf (viral IAP-associated factor): involved in, NAS PMID:39480878; IBA

Genes annotated directly: involved in, ISS (6):
CG10588, Ero1L, Hsc70-1, jdp, sel, Tpr2

Genes annotated directly: involved in, IEA (26):
- Ccdc56 (Coiled-coil domain containing 56)
- CG10674 (uncharacterized protein)
- CG10907 (uncharacterized protein)
- CG14483 (uncharacterized protein)
- CG15283 (uncharacterized protein)
- CG17593 (uncharacterized protein)
- CG17776 (uncharacterized protein)
- CG17996 (uncharacterized protein)
- CG34150 (uncharacterized protein)
- CG42496 (uncharacterized protein)
- CG5504 (uncharacterized protein)
- CG7387 (uncharacterized protein)
- CG7747 (uncharacterized protein)
- CG9588 (uncharacterized protein)
- ClpX (Caseinolytic protease chaperone subunit)
- Cypl (Cyclophilin-like)
- DnaJ-H (DnaJ homolog)
- Droj2 (DnaJ-like-2)
- Hsc70-5 (Heat shock protein 70 cognate 5)
- l(2)k14505 (lethal (2) k14505)
- ric8a (ric8a)
- Roe1 (Roe1)
- shv (shriveled)
- Tsc1 (Tsc1)
- Xport-A (exit protein of rhodopsin and TRP A)
- Xport-B (exit protein of rhodopsin and TRP B)

Genes annotated directly: involved in, IEA; IBA (21):
- Calr (Calreticulin)
- CG11267 (uncharacterized protein)
- CG12020 (uncharacterized protein)
- CG15676 (uncharacterized protein)
- CG17266 (uncharacterized protein)
- CG1924 (uncharacterized protein)
- CG2852 (uncharacterized protein)
- CG2887 (uncharacterized protein)
- CG5001 (uncharacterized protein)
- CG7768 (uncharacterized protein)
- CG7872 (uncharacterized protein)
- CG9920 (uncharacterized protein)
- Cnx14D (Calnexin 14D)
- Cnx99A (Calnexin 99A)
- Cyp1 (Cyclophilin 1)
- cyp33 (cyclophilin-33)
- Hsp60A (Heat shock protein 60A)
- Hsp60B (Heat shock protein 60B)
- Hsp60C (Heat shock protein 60C)
- Moca-cyp (Moca-cyp)
- ninaA (neither inactivation nor afterpotential A)

Genes annotated directly: involved in, IBA (32):
Arl2, Cdc37, CG11356, CG12379, CG1416, CG15767, CG18132, CG30156, CG3061, CG31251, CG3492, CG5071, CG8206, CG9302, Cyp40, Dpit47, ERp44, ERp60, Fkbp12, Fkbp59, HIP, Hsp110, Hsp60D, nudC, p23,
Pdi, prtp, Qsox1, Qsox2, Qsox3, Qsox4, zda

Genes annotated directly: involved in, ISS; IBA (4):
- CG10029 (uncharacterized protein)
- HIP-R (Hsc/Hsp70-interacting protein related)
- Zpr1 (Zpr1)
- Tbcd (Tubulin-binding cofactor D)

Complexes and other annotated entities (2):
- Chaperonin-containing T-complex: involved in, NAS PMID:20122915
- Prefoldin co-chaperone complex: involved in, NAS PMID:27025979

Further genes annotated to more specific terms (21):
CG7519 CG7484 CG7409 Hsc70-2 Hsc70-3 Hsp27 CG7182 Hsp68 CG10565 P58IPK Hsp26 l(2)efl CG11999 Hsp67Bc wbl CG4461 Hsp22 DnaJ-60 Hsp67Ba Hsp23 CG14207

GO term: protein folding
The process of assisting in the covalent and noncovalent assembly of single chain polypeptides or multisubunit complexes into the correct tertiary structure.
Identifier: GO:0006457
Parent terms: is a cellular process; part of protein maturation
Child terms with annotated genes: 'de novo' protein folding (4); protein folding in endoplasmic reticulum (4); protein refolding (33)
